proteasome accessory complex
Homo sapiens, Harmonizome dataset GO Cellular Component Annotations 2015

A protein complex, that caps one or both ends of the proteasome core complex and regulates entry into, or exit from, the proteasome core complex. (Gene Ontology, GO_0022624)

Link: http://amigo.geneontology.org/amigo/term/GO:0022624
Set type: cellular component

Genes (17):
- PSMC1 (proteasome 26S subunit, ATPase 1)
- PSMC2 (proteasome 26S subunit, ATPase 2)
- PSMC3 (proteasome 26S subunit, ATPase 3)
- PSMC4 (proteasome 26S subunit, ATPase 4)
- PSMC5 (proteasome 26S subunit, ATPase 5)
- PSMC6 (proteasome 26S subunit, ATPase 6)
- PSMD1 (proteasome 26S subunit, non-ATPase 1)
- PSMD11 (proteasome 26S subunit, non-ATPase 11)
- PSMD12 (proteasome 26S subunit, non-ATPase 12)
- PSMD13 (proteasome 26S subunit, non-ATPase 13)
- PSMD14 (proteasome 26S subunit, non-ATPase 14)
- PSMD2 (proteasome 26S subunit ubiquitin receptor, non-ATPase 2)
- PSMD3 (proteasome 26S subunit, non-ATPase 3)
- PSMD4 (proteasome 26S subunit ubiquitin receptor, non-ATPase 4)
- PSMD5 (proteasome 26S subunit, non-ATPase 5)
- PSMD6 (proteasome 26S subunit, non-ATPase 6)
- PSMD8 (proteasome 26S subunit, non-ATPase 8)
